# regulation of guanylate cyclase activity (GO:0031282)

Organism: Homo sapiens
Source: miEAA, GO Annotations indirect mature

microRNAs (14):
- hsa-miR-1276
- hsa-miR-1303
- hsa-miR-136-5p
- hsa-miR-193b-5p
- hsa-miR-411-5p
- hsa-miR-4311
- hsa-miR-483-5p
- hsa-miR-501-5p
- hsa-miR-515-5p
- hsa-miR-519e-5p
- hsa-miR-583
- hsa-miR-629-3p
- hsa-miR-6802-3p
- hsa-miR-6832-5p
